Phenotype: fragmented spindle during meiosis II
Species: Schizosaccharomyces pombe
Database: PomBase single-locus phenotype annotations
Description: A cell phenotype which the spindle is broken into fragments during the second meiotic nuclear division.
Identifier: FYPO:0004567
Synonyms: fragmented meiotic spindle during meiosis II; fragmented spindle during second meiotic nuclear division; spindle fragmentation during meiosis II
Parent terms: is a abnormal meiotic spindle; is a abnormal spindle morphology

Genes whose perturbation gives this phenotype (1):
- spo6 (Spo4-Spo6 kinase complex regulatory subunit Spo6): spo6delta (deletion, microscopy) PMID:10886372
